Organism: Saccharomyces cerevisiae S288C
Source: Saccharomyces Genome Database phenotype annotations

Genes whose perturbation gives this phenotype (2):
- CSI1 (Csi1p): null, classical genetics PMID:31515725
- HMT1 (protein-arginine omega-N methyltransferase HMT1): null, classical genetics PMID:31515725

Phenotype: resistance to chemicals: decreased (gemcitabine)
Parent terms: is a resistance to chemicals: decreased
